ZSCAN10 (zinc finger and SCAN domain containing 10)
Homo sapiens, ChEA3 tissue library, pancreas

Content: genes co-expressed with the factor in samples of this tissue

Co-expressed genes (300):
C16orf82, VWC2, CCKBR, NPAP1P3, OR51E2, RP11-492D6.3, CCNB1IP1, VRTN, CPLX3, FOXI3, ISLR2, AL360294.1, NOTO, UNGP1, TMA16P2, OR7E43P, ADRA1A, PANO1, CA6, ATP1B4, ITGAD, GPR37L1, USP9YP3, RAX2, NRL,
FLG2, HIGD2B, MAGEB10, TSGA13, AZU1, PRAMEF1, GPR12, NELL1, LRRC37A11P, AC093166.3, OR4F13P, RP11-529A4.7, OTUD6A, C16orf89, TPTE2P1, ZNF90P3, RP11-16E18.1, CRIPTO3, HOATZ, AC068044.1, NACAP5, TLCD3B, KCNK4, C1orf141, DPPA2,
ACTN3, WASHC2EP, CTD-2651B20.4, TSGA10IP, KLF17, CA14, TRPM1, SLC7A13, OR7E106P, GPR61, PIWIL3, RPL13AP6, SLC22A24, B3GNT4, UBE2Q2P16, TRIM60, ZNF771, TERB2, RP11-382D8.5, CRYM, OR10AE3P, RBMY2FP, RP11-151H2.3, RP11-429A20.2, NDUFS5P2,
MTND5P23, VENTXP4, RP11-144G6.13, STMND1, XXBAC-BCX105G6.12, PTPRVP, RPLP1P13, USP29, RPL13P, RP11-295P9.2, GLUD1P2, OR7E111P, TMEM231, ABCC6P2, RP5-1136G2.1, RP11-234N17.1, RP1-290I10.2, PNLIPP1, POTEM, BEST4, RP11-254G11.1, RP11-81A22.5, OR4N2, OR4C1P, RPL35AP3,
RP11-366I13.3, MS4A13, RPL17P40, RPL13AP, CTD-2086L14.1, CTD-2182N23.1, RNF222, RP11-439A17.5, DPPA3P2, SLC6A11, CTD-2014N11.1, NR1I3, RP11-227H15.7, RPS15AP40, CDIPTOSP, FRMD8P1, RP11-195C7.2, AC007389.2, RP11-203I16.7, RD3, RP4-575N6.2, AP000797.2, OR52N3P, RP11-730A19.7, RP11-1042B17.2,
RP11-333A23.2, RP11-108B14.4, LINC00933, TMEM240, RP11-793K1.1, AC096649.1, RP11-363H12.1, GSTZ1, RPL29P28, CIR1P3, CBX3P8, HSPE1P2, OR7E37P, AC136612.1, MED28P8, RP11-700P18.2, UBE2L5, RP4-612B18.1, RP11-401E9.3, RP1-144C9.2, RPL17P49, RFESDP1, XKR5, FAM197Y2, RPL11P5,
RPS15AP17, RP5-1065J22.4, RP11-613G13.1, CCDC70, RP11-809H16.3, AC013267.1, TPTE, GJA9, EIF4A1P3, RP11-609L23.2, RPL12P6, RP11-270L13.1, C16orf95, RP11-306I1.1, DUTP5, RPEL1, RP11-466F5.6, OR7E23P, AOC4P, FTLP10, RP11-112J1.1, RPL34P1, COX5AP2, DYNLRB2, KNOP1P4,
RP11-97O12.3, CD300LD, GRPEL2P2, FIMP1, SAA3P, IGSF22, RP11-401F2.2, CTD-2028E8.1, COX8C, RP11-718B12.5, PPIAL4C, RP11-327P2.7, AP000889.2, TVP23A, ARGFX, RP11-69M1.4, MTATP6P13, RPS23P6, ARL5C, RP1-217P22.2, RP11-266L9.1, RP11-673D15.8, H3-5, CHRNE, RPL21P132,
RP11-277B15.1, SPATA21, CCDC38, HSPE1P1, RP11-113K21.1, FADS6, PRMT8, HMGB3P1, RBMX2P3, IL12B, RPL21P50, OLAH, MYOZ1, RP11-132G19.3, RPL13P6, RP11-983G14.3, RP11-578F21.3, BSND, IGBP1P1, DIABLO, AC133551.1, C1orf167, RP11-480I12.9, RP11-310N16.1, GS1-388B5.4,
ATOH7, RP1-196A12.1, RPL17P45, GTF3AP6, RP11-266I3.1, MOV10L1, AL354828.1, SYNPO2L, RP11-1348G14.1, FAM197Y3, RPL13P2, RPL5P15, C2orf69P1, RPS2P52, RP11-5O23.1, RP11-165H4.2, CTD-2410N18.1, FBXW10, RP11-1016B18.1, RP5-1068B5.1, KRT18P59, RP11-58A11.2, RP11-820K3.2, RYR3, AC241377.1,
RP11-158I9.1, OR5BT1P, GPC2, SCT, RP11-140L24.3, RPL17P37, RP11-67P15.1, RP11-290O12.1, SEPTIN12, RP11-570G20.1, RPL27AP, RP11-597K23.1, FAM197Y6, RP11-160H12.3, EIF3EP2, RP11-124D2.7, YPEL5P2, RP11-360O19.5, RP11-115M14.1, MTCO1P25, RP1-140K8.2, PRR23C, MEIG1, RSPH10B2, ABCA17P,
ALG1L9P, USP9YP4, C2orf80, AC104634.3, PRDM14, RPS3AP4, CCDC27, SPANXN2, IL17C, EI24P1, TVP23BP1, RP11-234B24.5, PRB3, CHIAP2, WASHC2FP, SEPTIN7P9, PTPN5, RSPH10B, SCGB1D2, FAM9B, ESRRAP2, RPL21P116, RP11-2G17.1, FHP1, GOLGA2P8
